mmu-miR-409-3p
Mus musculus, Enrichr library miRTarBase 2017

Set type: experimentally supported targets of a microRNA
Resource: http://mirtarbase.mbc.nctu.edu.tw/

Genes (12):
- Akna (AT-hook transcription factor)
- Dixdc1 (DIX domain containing 1)
- Epn3 (epsin 3)
- Fbxo41 (F-box protein 41)
- Grhl3 (grainyhead like transcription factor 3)
- HLA-A
- Nsa2 (NSA2 ribosome biogenesis homolog)
- Pcdh20 (protocadherin 20)
- Rnmt (RNA (guanine-7-) methyltransferase)
- Sms (spermine synthase)
- Zfp750 (zinc finger protein 750)
- Zfp92 (zinc finger protein 92)
